GO term: cellular response to cadmium ion
Species: Rattus norvegicus
Database: Gene Ontology annotations
Description: Any process that results in a change in state or activity of a cell (in terms of movement, secretion, enzyme production, gene expression, etc.) as a result of a cadmium (Cd) ion stimulus.
Identifier: GO:0071276
Synonyms: cellular response to cadmium
Parent terms: is a response to cadmium ion; is a cellular response to metal ion
Child terms with annotated genes: cellular detoxification of cadmium ion (3)
Aspect: biological process
Evidence codes: IBA biological aspect of ancestor; IDA direct assay; IEP expression pattern; ISO sequence orthology; ISS sequence or structural similarity

Genes annotated directly (19):
- Atp7a (ATPase copper transporting alpha): involved in, IEP PMID:17584760
- Cybb (cytochrome b-245 beta chain): involved in, IEP PMID:21195169
- Cyp11a1 (cytochrome P450, family 11, subfamily a, polypeptide 1): involved in, IEP PMID:17719163
- Daxx (death-domain associated protein): involved in, ISS; ISO
- Enpp2 (ectonucleotide pyrophosphatase/phosphodiesterase 2): involved in, IEP PMID:24361405
- Gsn (gelsolin): involved in, IDA PMID:16280379
- Hsf1 (heat shock transcription factor 1): involved in, ISO
- Hspa8 (heat shock protein family A (Hsp70) member 8): involved in, IEP PMID:9736451
- Mt1a (metallothionein 1a): involved in, IBA; ISO
- Mt2 (metallothionein 2): involved in, IBA
- Mt3 (metallothionein 3): involved in, IBA
- Mt4 (metallothionein 4): involved in, IBA
- Ogg1 (8-oxoguanine DNA glycosylase): involved in, IEP PMID:12499121
- Ppp5c (protein phosphatase 5, catalytic subunit): involved in, IEP PMID:18703135
- Sod1 (superoxide dismutase 1): involved in, IEP PMID:17584760
- Star (steroidogenic acute regulatory protein): involved in, IEP PMID:17719163
- Sumo1 (small ubiquitin-like modifier 1): involved in, ISS; ISO
- Ube2d2b (ubiquitin-conjugating enzyme E2D 2B): involved in, IEP PMID:21467746
- Ube2d3 (ubiquitin-conjugating enzyme E2D 3): involved in, IEP PMID:21467746

Genes annotated directly: acts upstream of or within, ISO (7):
- Sox2 (SRY-box transcription factor 2)
- Cer1 (cerberus 1, DAN family BMP antagonist)
- Cfh (complement factor H)
- Foxa2 (forkhead box A2)
- Hesx1 (HESX homeobox 1)
- Hmox1 (heme oxygenase 1)
- Cyp1a2 (cytochrome P450, family 1, subfamily a, polypeptide 2)

Further genes annotated to more specific terms (3):
Abcb6, Slc39a8, Slc11a1
